GOBP_CARNITINE_TRANSMEMBRANE_TRANSPORT
Homo sapiens, MSigDB 2026.2.Hs, GO biological process

carnitine transmembrane transport

Exact source: GO:1902603

Members (8):
PDZK1, SLC22A1, SLC6A14, SLC22A16, SLC25A20, SLC16A9, SLC22A4, SLC22A5
